# ARID2 (AT-rich interaction domain 2)

Organism: Homo sapiens
Source: ChEA3 tissue library, retina
Content: genes co-expressed with the factor in samples of this tissue

Co-expressed genes (300):
ALMS1, JMJD1C, SETD2, FAM135A, ANKRD17, PLCG2, BRAF, GIGYF2, PWWP2A, PHC3, BLTP1, TACR1, TOGARAM1, ASH1L, HMBOX1, NCOA2, SCAF8, MAGI3, ZYG11B, NPAT, ZNF33A, CLASP1, AVL9, NCOA1, KAT6A,
FGD4, BICRAL, SYNE2, PPP1R9A, LRTM2, ARHGAP32, KMT2C, ARHGEF12, CRB1, ZNF398, POU2F1, PPP6R3, PROX1, RALGAPA1P1, UBR3, CASZ1, AGAP1, TCERG1L, SLC35E1P1, AMER3, ANK3, ST18, HIPK1, NEK4, ERCC6L2,
ACVR2A, ZNF510, CSPP1, PLEKHM3, HERPUD2, AKAP11, FHIP1A, FAM222A, FAM161B, ZNF483, ARFGEF1, MAP3K13, CEP350, ANKS1B, RIC8B, AKNA, KLHL8, ZNF252P, KCNH7, MDGA2, ZC3H6, INO80D, PREX2, KCNB2, VCPIP1,
DIRAS2, BIRC6, ELMOD1, FAM76A, ZNF644, CWF19L2, GLMN, TRIM2, EML6, DTX1, TULP4, CAMTA1, USF3, DENND5B, SLC35F1, BRD10, ANKS1A, PRR4, MAP2, DPY19L2P2, SUGT1, CKB, PIKFYVE, NIN, HEATR5B,
SLC1A7, GDAP2, PUM1, CHRNB2, QSER1, ZBTB20, DOP1A, UBR2, WDR17, RGPD8, HMX1, PLPP7, AHI1, PAIP2B, AMPH, TBCCD1, KIF1B, RP11-403I13.4, KLHL11, EPB41, FRG1HP, ZNF79, HTT, ABLIM2, CEP120,
STRBP, DISP3, TRBV26OR9-2, HIPK2, DSCAML1, C1QTNF4, DRD2, HECTD4, LRRC4C, DNM3, KCNIP4, TNRC6C, TTLL5, SPATA6, SAMD11, BPTF, LRGUK, BDP1, FAM120B, ESRRG, RP11-1277A3.2, KCNA4, CPEB3, VSTM2A, ZFYVE9,
MAGI2, ZXDC, RNF180, LHFPL4, NRXN3, UNC13B, MARCHF3, FRY, MTMR7, PHF3, FNBP1P1, PPFIA2, RP11-96L14.7, PRR35, TNRC6B, LRIT1, ZGRF1, CAMK2B, PTPN4, DNAJC27, CNST, UNC5A, RBSN, RASAL2, MADD,
NAT8B, ASB8, ECEL1, PITPNM1, SCMH1, GABRG3, FAM193A, SGIP1, DRD1, PCLO, CNTN4, TMEM108, ANKRD36, MARCHF1, SNTG1, CCDC89, LMTK2, PON1, SENP5, ZNF638, OLFM3, GABRG2, BOD1L1, WDFY3, RTN4RL1,
ARHGEF11, RC3H1, AC006195.2, ZNF354C, NRXN1, MAK, HCN1, YPEL4, ST7L, MEGF10, ATF2, PCM1, ADCY8, APLF, RLF, PSD, TAFA3, EPS15, NBEA, ZNF385B, HEY2, TET1, THSD7B, RIMBP3C, DPF3,
ATP8A2, ATAD2B, CASTOR2, RUNX1T1, UBAP2, TRIM23, GRIA4, CIPC, LINGO3, CNTNAP2, VPS13D, CHD9, NTNG2, CPNE6, VIPR2, RALGAPA1, BSN, OXNAD1, PTPRN2, PELI2, CFAP210, SCAF11, CCDC177, MTUS1, SLC6A1,
FBXL14, BRSK2, ZNF292, PEX5L, AC006978.6, KCNA3, CLK3P2, NRXN2, ZNF462, RERE, PCARE, EPHB6, ICA1L, PGBD5, KCNH2, NRL, SIK3, ARNT, ZNF484, HECW2, DMXL1, KCNJ3, CADPS, TMCC1, DNM1,
CDK13, ARL13B, PARG, ZFAND4, RAX2, ADARB2, GPATCH11, ELP3, DPY19L1P1, CENPC, CNOT4, POC5, GLULP5, DNAJC6, VPS37A, CD5, MED12L, SBF2, SNX10, TUB, VAX2, LIN54, GABRB3, WDR20, ARHGAP5
